# Hydronephrosis

Organism: Homo sapiens
Source: Harmonizome dataset HuGE Navigator Gene-Phenotype Associations
Set type: phenotype
Association: gene-phenotype associations by automated GWAS curation
Measurement: genetic association by text-mining

Genes (8):
ACE, AGT, AGTR2, BMP4, GDNF, GFRA1, ID2, RET
